Organism: Homo sapiens
Source: Rat Genome Database disease ontology annotations
Evidence codes: EXP inferred from experiment; IAGP association of genotype and phenotype

Genes annotated directly (19):
- EARS2 (glutamyl-tRNA synthetase 2, mitochondrial): IAGP from ClinVar PMID:22492562
- NALCN (sodium leak channel, non-selective): IAGP from ClinVar PMID:25683120
- ALG1 (ALG1 chitobiosyldiphosphodolichol beta-mannosyltransferase): IAGP from ClinVar PMID:17576681; IAGP from ClinVar PMID:25741868
- MEF2C (myocyte enhancer factor 2C): IAGP from ClinVar
- L1CAM (L1 cell adhesion molecule): EXP from CTD PMID:7920660
- EIF2S3 (eukaryotic translation initiation factor 2 subunit gamma): IAGP from ClinVar PMID:25741868
- DDX3X (DEAD-box helicase 3 X-linked): IAGP from ClinVar PMID:22722829
- CSF1R (colony stimulating factor 1 receptor): IAGP from ClinVar PMID:22197934
- PLAT (plasminogen activator, tissue type): EXP from CTD PMID:12690208
- ATP1A2 (ATPase Na+/K+ transporting subunit alpha 2): IAGP from ClinVar PMID:30311386
- HGSNAT (heparan-alpha-glucosaminide N-acetyltransferase): IAGP from ClinVar PMID:25741868
- HTRA1 (HtrA serine peptidase 1): IAGP from ClinVar PMID:25741868
- SLC20A2 (solute carrier family 20 member 2): IAGP from ClinVar PMID:23334463
- SPG7 (SPG7 matrix AAA peptidase subunit, paraplegin): IAGP from ClinVar PMID:25741868
- GRIN2A (glutamate ionotropic receptor NMDA type subunit 2A): IAGP from ClinVar PMID:25741868
- TRRAP (transformation/transcription domain associated protein): IAGP from ClinVar PMID:25741868
- ZNF292 (zinc finger protein 292): IAGP from ClinVar
- GRN (granulin precursor): IAGP from ClinVar PMID:16199547; IAGP from ClinVar PMID:16862116
- DENND5B (DENN domain containing 5B): IAGP from ClinVar PMID:25741868

Further genes annotated to more specific terms (6):
- MAPT (microtubule associated protein tau)
- CACNA1A (calcium voltage-gated channel subunit alpha1 A)
- AFF2 (ALF transcription elongation factor 2)
- PRNP (prion protein (Kanno blood group))
- TBK1 (TANK binding kinase 1)
- ASXL3 (ASXL transcriptional regulator 3)

Disease: aphasia
A language disorder that involves an acquired impairment of any language modality such as producing or comprehending spoken or written language.
Identifier: DOID:0060046
Synonyms: Acquired Aphasia; Ageusic Aphasia; ageusic aphasias; Alogia; alogias; Anepia
Parent terms: is a language disorder
Child terms with annotated genes: primary progressive aphasia (4); Broca Aphasia (3)
